Organism: Drosophila melanogaster
Source: FlyBase phenotype annotations (phenotypic class, or the anatomical structure affected)
Aspect: phenotypic class

Genes whose perturbation gives this phenotype (97):
- acd(2)5D10 (auditory courtship defective 5D10): acd(2)5D10<5D10> PMID:9405700
- acd(2)5E8 (auditory courtship defective 5E8): acd(2)5E8<5E8> PMID:9405700
- acd(2)5F3 (auditory courtship defective 5F3): acd(2)5F3<5F3> PMID:9405700
- acd(2)5G23 (auditory courtship defective 5G23): acd(2)5G23<5G23> PMID:9405700
- acd(2)5L3: acd(2)5L3<5L3> PMID:9405700
- acd(2)5M38 (auditory courtship defective 5M38): acd(2)5M38<5M38> PMID:9405700
- acd(2)5M7 (auditory courtship defective 5M7): acd(2)5M7<5M7> PMID:9405700
- acd(2)5M8: acd(2)5M8<5M8> PMID:9405700
- acd(2)5N15 (auditory courtship defective 5N15): acd(2)5N15<5N15> PMID:9405700
- acd(2)5N17 (auditory courtship defective 5N17): acd(2)5N17<5N17> PMID:9405700
- acd(2)5N18 (auditory courtship defective 5N18): acd(2)5N18<5N18> PMID:9405700
- acd(2)5N29 (auditory courtship defective 5N29): acd(2)5N29<5N29> PMID:9405700
- acd(2)5N30: acd(2)5N30<5N30> PMID:9405700
- Amt (Ammonium transporter): Amt<EY21789> (adult stage) PMID:22939627
- Ank2 (Ankyrin 2): Ank2<f02001> (adult stage) PMID:22939627
- Arr2 (Arrestin 2): Arr2<5> (adult stage) PMID:22939627
- ato (atonal): ato<1> PMID:10934246; ato<1> PMID:19102128
- Bmcp (bmcp): Bmcp<BG02446> (adult stage) PMID:22939627
- btv (beethoven): btv<1> (recessive) PMID:10934246; btv<1> PMID:9405700; btv<1> PMID:12642657
- bw (brown): bw<1> (adult stage) PMID:22939627
- Cam (Calmodulin): Cam<5> (adult stage) PMID:22939627
- CAP (CAP): CAP<49e> (adult stage) PMID:23293294
- Cby (Chibby): Cby<1> PMID:22508513
- Cep290 (Centrosomal protein 290kDa): Cep290<ΔC> (larval stage) PMID:33370260; Cep290<1> (larval stage) PMID:33370260
- CG14636 (uncharacterized protein): CG14636<MB03866> (adult stage) PMID:22939627
- CG14693 (uncharacterized protein): CG14693<f03110> (adult stage) PMID:22939627
- CG8086 (uncharacterized protein): CG8086<f03214> (adult stage) PMID:22939627
- CG9313 (uncharacterized protein): CG9313<Z2-5863> (adult stage) PMID:22939627
- ck (crinkled): ck<13> PMID:15886106; ck<07130> (recessive) PMID:15886106
- ct (cut): ct<C145> (somatic clone) PMID:18820445
- DCX-EMAP (Doublecortin-domain-containing echinoderm-microtubule-associated protein): DCX-EMAP<f02655> (recessive) PMID:20975667
- Dhc1 (Dynein heavy chain 1): Dhc1<KG02504> (adult stage) PMID:22939627
- Dhc36C (Dynein heavy chain at 36C): Dhc36C<LA00085> (adult stage) PMID:22939627
- Dhc93AB (Dynein heavy chain at 93AB): Dhc93AB<MB05444> (adult stage) PMID:22939627
- dia (diaphanous): dia<5> (dominant) PMID:19102128
- Dnaaf3 (Dynein axonemal assembly factor 3): Dnaaf3<ΔCR> (larval stage, recessive) PMID:34553759
- Dnaaf4 (Dynein axonemal assembly factor 4): Dnaaf4<C247> (adult stage) PMID:22939627; Dnaaf4<null> (larval stage) PMID:35873488
- Dnaaf6 (Dynein axonemal assembly factor 6): Dnaaf6<null> (larval stage) PMID:35873488
- Dnah3 (dynein, axonemal, heavy chain 3): Dnah3<MB05004> PMID:26608786
- Dnai2 (dynein, axonemal, intermediate chain 2): Dnai2<MB06262> (adult stage) PMID:22939627; Dnai2<MB06262> PMID:26608786
- DZIP1 (DZIP1): DZIP1<ΔC> (larval stage) PMID:33370260
- eya (eyes absent): eya<2> (adult stage) PMID:22939627
- f (forked): f<1> (recessive) PMID:19102128
- fd3F (forkhead domain 3F): fd3F<1> (adult stage) PMID:22698283
- futsch (futsch): futsch<K68> (adult stage) PMID:22939627
- gl (glass): gl<3> (adult stage) PMID:22939627
- hmw (hemingway): hmw<1> PMID:24554765
- iav (inactive): iav<3621> (male) PMID:15483124; iav<K1> (male) PMID:15483124; iav<hypoB-1> PMID:23898199; 1 more
- inaD (inactivation no afterpotential D): inaD<T1> (adult stage) PMID:22939627
- INPP5E (Inositol polyphosphate 5-phosphatase E): INPP5E<1> (adult stage) PMID:26723017; INPP5E<MI02221> (adult stage) PMID:26723017
- Ir64a (Ionotropic receptor 64a): Ir64a<MB05283> (adult stage) PMID:22939627
- Ir75a (Ionotropic receptor 75a): Ir75a<MB00253> (adult stage) PMID:22939627
- Ir94b (Ionotropic receptor 94b): Ir94b<MB02190> (adult stage) PMID:22939627
- Kap3 (Kinesin associated protein 3): Kap3<V6> (recessive) PMID:14521834
- kek4 (kekkon 4): kek4<MB11415> (adult stage) PMID:22939627
- Klp64D (Kinesin-like protein at 64D): Klp64D<k5> (recessive) PMID:14521834
- Klp68D (Kinesin-like protein at 68D): Klp68D<EY00199> (adult stage) PMID:22939627
- ktub (king tubby): ktub<1> (adult stage) PMID:24068974; ktub<G> (adult stage) PMID:24068974
- Lim1 (LIM homeobox 1): Lim1<E9> (somatic clone - tissue specific) PMID:38957438
- mir-279 (mir-279 stem loop): mir-279<ex117> (adult stage) PMID:38110249
- mRNA-cap (mRNA-capping-enzyme): pir<5G10> PMID:9405700
- Naam (Nicotinamide amidase): Naam<KG10548> (adult stage) PMID:22939627
- nan (nanchung): nan<36a> PMID:12819662; nan<36a> PMID:23898199; nan<dy5> PMID:26608786; 1 more
- nompA (no mechanoreceptor potential A): nompA<2> (recessive) PMID:10934246; nompA<2> PMID:12642657; nompA<1> (recessive) PMID:10934246
- nompB (no mechanoreceptor potential B): nompB<2> (recessive) PMID:10934246; nompB<3> (recessive) PMID:10934246; nompB<1> (recessive) PMID:10934246
- nompC (no mechanoreceptor potential C): nompC<f00642> PMID:19666538; nompC<2> PMID:12642657; nompC<a1> (recessive) PMID:10934246
- nompE: nompE<1> (recessive) PMID:10934246
- nompF: nompF<1> (recessive) PMID:10934246
- nompI: nompI<1> (recessive) PMID:10934246
- nompJ: nompJ<1> (recessive) PMID:10934246
- Oseg4 (Outer segment 4): Oseg4<1> PMID:29983040
- Plp (Pericentrin-like protein): Plp<s2172> PMID:15184400
- Pzl (Piezo-like): Pzl<KO> (larval stage) PMID:30726723
- rdgA (retinal degeneration A): rdgA<1> (adult stage) PMID:22939627
- rempA (reduced mechanoreceptor potential A): rempA<1> (recessive) PMID:10934246
- rempD (reduced mechanoreceptor potentials D): rempD<1> (recessive) PMID:10934246
- Rh5 (Rhodopsin 5): Rh5<2> (adult stage) PMID:22939627
- Rh6 (Rhodopsin 6): Rh6<1> (adult stage) PMID:22939627
- Root (Rootletin): Root<66> (recessive) PMID:26483560
- santa-maria (scavenger receptor acting in neural tissue and majority of rhodopsin is absent): santa-maria<1> (adult stage) PMID:22939627
- sei (seizure): sei<HP21840> (adult stage) PMID:22939627
- sesB (stress-sensitive B): sesB<1> PMID:24812436
- sosie (sosie): sosie<MB03846> (adult stage) PMID:22939627
- stops (slow termination of phototransduction): stops<1> (adult stage) PMID:22939627
- tilB (touch insensitive larva B): tilB<2> PMID:12642657; tilB<1> (recessive) PMID:20215474; tilB<1> (recessive) PMID:10934246; 2 more
- tko (technical knockout): tko<25t> PMID:11560901
- Tmhs (Tetraspan membrane protein in hair cell stereocilia): Tmhs<P1> (dominant) PMID:19102128
- tous (testes of unusual size): tous<MB01614> (adult stage) PMID:22939627
- trp (transient receptor potential): trp<1> (adult stage) PMID:22939627
- trpl (transient receptor potential-like): trpl<302> (adult stage) PMID:22939627
- Ubr3 (Ubr3 ubiquitin ligase): Ubr3<A> (adult stage) PMID:27331610; Ubr3<B> (adult stage) PMID:27331610
- unc (uncoordinated): unc<25> (recessive) PMID:10934246
- uncl (uncoordinated-like): uncl<unspecified> (recessive) PMID:10934246
- Wdr92 (WD repeat domain 92): Wdr92<X2> (larval stage, recessive) PMID:29743191
- wtrw (water witch): wtrw<E754K> (adult stage) PMID:22939627
- yuri (yuri gagarin): yuri<PL00114> (adult stage) PMID:22939627
- Zmynd10 (Zinc finger MYND-type containing 10): Zmynd10<EY10866> (adult stage) PMID:22939627

Phenotype: abnormal auditory perception
Phenotype that is any abnormality in sensory perception of sound (GO:0007605). 'sensory perception of sound' is defined as: 'The series of events required for an organism to receive an auditory stimulus, convert it to a molecular signal, and recognize and characterize the signal. Sonic stimuli are detected in the form of vibrations and are processed to form a sound.'
Identifier: FBcv:0000407
Synonyms: auditory perception defective
Parent terms: is a abnormal sensory perception
